Gene list: pou2f2
Organism: Homo sapiens
Source: Harmonizome dataset GeneRIF Biological Term Annotations
Set type: biological term
Association: gene-biological term associations from literature-supported statements describing functions of genes
Measurement: association by literature curation
POU class 2 homeobox 2. The protein encoded by this gene is a homeobox-containing transcription factor of the POU domain family. The encoded protein binds the octamer sequence 5'-ATTTGCAT-3', a common transcription factor binding site in immunoglobulin gene promoters. Several transcript variants encoding different isoforms have been found for this gene. [provided by RefSeq, Oct 2011] (NCBI Entrez Gene Database, 5452)

Genes (9):
- H1-3 (H1.3 linker histone, cluster member)
- SPIB (Spi-B transcription factor)
- IRF8 (interferon regulatory factor 8)
- KDM8 (lysine demethylase 8 (putative))
- H1-2 (H1.2 linker histone, cluster member)
- H1-4 (H1.4 linker histone, cluster member)
- H1-5 (H1.5 linker histone, cluster member)
- POU2F2 (POU class 2 homeobox 2)
- ARID1A (AT-rich interaction domain 1A)
